Organism: Canis lupus familiaris
Source: Gene Ontology annotations
Aspect: biological process
Evidence codes: IEA electronic annotation

Genes annotated directly (2):
- ENTPD3 (ectonucleoside triphosphate diphosphohydrolase 3): involved in, IEA
- ENTPD8 (ectonucleoside triphosphate diphosphohydrolase 8): involved in, IEA

Further genes annotated to more specific terms (76):
GPI PKLR PGK1 PFKM A0A8I3NBV4 ALDOA ALDOB A0A8I3MN01 NT5E A0A8I3P6L0 BPGM A0A8I3P2H8 ENTPD6 LOC481849 A0A8I3QBL2 GAPDH A0A8I3P4M1 A0A8I3RTT0 PKM NUDT18 ENTPD1 LOC106558049 A0A8I3S0H7 HK1 ENO3
A0A8I3N486 A0A8I3S562 HK3 ENTPD4 A0A8I3NQC7 A0A8I3PH64 A0A8I3Q7R7 A0A8I3N1E7 ENO1 ENO4 TPI1 A0A8I3P8C1 LOC106558132 A0A8I3S9R2 A0A8I3P771 A0A8I3N5H2 A0A8I3PS87 LOC100688969 ENTPD7 A0A8I3ML02 A0A8I3N6A4 LOC106560188 ENTPD5 A0A8I3PZE8 PFKP
A0A8I3N362 A0A8I3NSX3 HK2 GCK A0A8I3MEA4 A0A8I3RUK5 ENO2 A0A8I3P8S6 A0A8I3QPR4 A0A8I3PHH5 LOC100683724 LOC119877479 PGK2 ALDOC UCP2 LOC102154094 ADPGK A0A8I3MNX6 GAPDHS PGAM2 PFKL LOC477441 A0A8I3P3Q2 LOC102151775 HKDC1
PGAM1

GO term: ribonucleoside diphosphate catabolic process
The chemical reactions and pathways resulting in the breakdown of a ribonucleoside diphosphate, a compound consisting of a nucleobase linked to a ribose sugar esterified with diphosphate on the sugar.
Identifier: GO:0009191
Synonyms: ribonucleoside diphosphate breakdown; ribonucleoside diphosphate catabolism; ribonucleoside diphosphate degradation
Parent terms: is a nucleoside diphosphate catabolic process; is a ribonucleoside diphosphate metabolic process
Child terms with annotated genes: purine ribonucleoside diphosphate catabolic process (73); pyrimidine ribonucleoside diphosphate catabolic process (4)
